Organism: Rattus norvegicus
Source: Rat Genome Database disease ontology annotations
Evidence codes: ISO sequence orthology

Genes annotated directly (6):
- Bcl10 (BCL10, immune signaling adaptor): ISO from ClinVar
- Fgfr3 (fibroblast growth factor receptor 3): ISO from ClinVar PMID:10053006
- Gstp1 (glutathione S-transferase pi 1): ISO PMID:9111193
- Kit (KIT proto-oncogene receptor tyrosine kinase): ISO from ClinVar PMID:25741868
- Slco1b2 (solute carrier organic anion transporter family member 1B2): ISO PMID:21625523
- Stk11 (serine/threonine kinase 11): ISO from ClinVar PMID:25741868

Further genes annotated to more specific terms (168):
Tdg, Elp5, Tectb, Slc35e1, Exosc10, Prodh1, Atp11c, Ift81, Trmu, Slc39a7, Arpc1a, Ptcd3, Dgkz, Mindy3, Prkd3, B3galt5, Ergic2, Eif4b, Icoslg, Tcf19, Stau2, Haus6, Lonp1, Cp, Zwilch,
Ero1b, Vars2, Usp34, Rad51ap1, Nptxr, Abcc5, Otop1, Dmd, Camsap3, Sat1, Nup62cl, Ik, Pde2a, Cacybp, Neb, Rnf19b, Vps72, Tusc3, Rps23, Hacl1, Mlkl, Apbb2, Slc35b4, Aldh7a1, Smarcad1,
Mfn2, Fcgrt, C1s, Cdc123, Zfp384, Myom3, Slc9a6, Tbc1d15, Il2rb, Ptpn11, Nipbl, Gabrr1, Rptor, Scn7a, Mia2, Fn1, Vangl1, Dnm2, Sycp1, Kdm3b, Pola1, Chd1, Ncapd2, Arl5c, Ppp1r10,
Fgd4, Mif4gd, Ace, Fubp1, Cchcr1, Spam1, Lrch4, Ddx6, Med23, C5h1orf94, Akt2, Gnas, Myd88, Mdc1, Auts2, R3hcc1l, Itgb4, Trdmt1, Trip12, Thoc5, Pou5f1, Dpy19l2, Obscn, Tpgs2, Lama1,
Tox4, Mertk, Rgs4, Parp6, Dicer1, 4930474N05Rikl, Slc16a9, Troap, Heatr3, Atp2a1, Atg4b, Zc3h7a, Klhdc4, Klhl1, Fancm, Akt1, Dennd3, Tead2, Ddx47, Myo3a, Kdm5b, Osgin2, Dcun1d1, Gcnt1, Birc6,
Zyg11a, Tenm3, Itgae, Selenoi, Zpbp, Tpte2, Usp9x, Engase, Cul2, Snrpa1, Vhl, Muc17, Gsto1, Pkmyt1, Uba3, Il17rb, Fggy, Zar1l, Arid5b, Ntng1, Hgf, Recql4, Fcgr3a, Dis3l, Eif6,
Ciao1, Tert, Cd109, Ddx54, Pgam5, Ddb1, Fyb1, C4h12orf71, Chaf1a, Otub1, Cct2, Hsp90ab1, Macf1, Dnaja1, Marf1, Dus3l, Grip2, Irak1

Disease: testicular cancer
A male reproductive system cancer that is located in the testicles.
Identifier: DOID:2998
Synonyms: cancer of testis; cancer of the testes; childhood neoplasm of the testis; malignant tumor of testis; pediatric testicular neoplasm; testicular cancers
Parent terms: is a endocrine gland cancer; is a male reproductive organ cancer; is a Testicular Neoplasms
Child terms with annotated genes: testicular lymphoma (1); testicular granulosa cell tumor (4); testicular germ cell cancer (166)
